Organism: Mus musculus
Source: Gene Ontology annotations
Aspect: biological process
Evidence codes: IBA biological aspect of ancestor; IEA electronic annotation; ISO sequence orthology; ISS sequence or structural similarity

Genes annotated directly (6):
- Get1 (guided entry of tail-anchored proteins factor 1): involved in, IEA; ISS; IBA; ISO
- Caml (calcium modulating ligand): involved in, ISS; IBA; ISO; IEA
- Emc8 (ER membrane protein complex subunit 8): involved in, ISS; IBA; ISO
- Emc10 (ER membrane protein complex subunit 10): involved in, ISS; IBA; ISO
- Mmgt2 (membrane magnesium transporter 2): involved in, IBA
- Get3 (guided entry of tail-anchored proteins factor 3, ATPase): involved in, ISS; IBA; ISO; IEA

Genes annotated directly: involved in, ISS; IEA; ISO (5):
Bag6, Emc4, Emc7, Get4, Sgta

Genes annotated directly: involved in, ISS; IBA; IEA; ISO (7):
- Emc1 (ER membrane protein complex subunit 1)
- Emc2 (ER membrane protein complex subunit 2)
- Emc3 (ER membrane protein complex subunit 3)
- Emc6 (ER membrane protein complex subunit 6)
- Emc9 (ER membrane protein complex subunit 9)
- Mmgt1 (membrane magnesium transporter 1)
- Ubl4a (ubiquitin-like 4A)

GO term: tail-anchored membrane protein insertion into ER membrane
A process of protein insertion into the endoplasmic reticulum (ER) membrane in which a tail-anchored (TA) transmembrane protein is incorporated into an endoplasmic reticulum (ER) membrane. TA transmembrane protein, also named type II transmembrane proteins, contain a single C- terminal transmembrane region.
Identifier: GO:0071816
Synonyms: protein insertion of tail-anchored membrane proteins into ER membrane; tail-anchored membrane protein insertion into endoplasmic reticulum membrane; type II transmembrane protein insertion into ER membrane
Parent terms: is a protein insertion into ER membrane
